Kinase: FES (FES proto-oncogene, tyrosine kinase)
Organism: Homo sapiens
Source: KEA3, prePPI library
Content: binding partners predicted by PrePPI

Interacting proteins (497):
RET EGF GMIP MYC NTRK2 DSP PSME1 TAP2 VARS1 CAD CCNB1 DAPK3 MAP4K4 IFNL1 FYB1 SIRT1 SRC LMTK3 EPHA2 ADRB2 PTK6 ERBB2 LYN LRRK2 TRIB3
DYRK4 PDIK1L MAP3K10 EPHB4 HDAC9 RPS6KB2 ANGPT4 SIK1 TGFBR2 FLT1 GHR EZR MAP3K6 EPHB3 TYK2 STYK1 CD6 STK24 SHANK3 CD74 RPS6KA1 TLN1 CD44 PKDCC AXL
MAP2K6 SFN CLK3 VEGFB CDK5 POMK NOD2 STK32C KIT IRAK3 DAPP1 TNFRSF14 F2R DYRK1A ATM NTRK1 KALRN AKT1 MAP4K1 GRK2 OSM YWHAE CAMK1D VAV1 MAPK8IP3
APOA1 TRAF2 GRK5 ACVR1B PRKAA1 CDK5R1 PDGFRB GRK1 NLK MAST1 EPHA7 MAP4K2 PADI4 LMTK1 MAP2K7 MADD ANXA11 MAPKAPK2 MAP3K11 PRKCD EPHA1 STK11 RASA3 EPO PSME3
IKBKE RPS6KC1 EPHA10 EP300 ERBB3 TLR4 HSPA4 FTL CD8B ABI3 MARK2 MAP3K8 CAMK2A MDFI STAT3 MKNK2 DPYSL5 IL12RB1 IGF1 PADI2 LIMK2 NEDD4 LIMK1 INSRR BTK
PSME2 STX11 AURKA MAP2K1 CDKL1 ROCK1 HPX PSMD13 RPS6KA4 PTPN11 IL31RA PRKACA IL4 STKLD1 ABI1 MATK BIN3 MAP3K14 TPM1 SPTBN1 IL22 CCK MAP3K20 EPHB1 FTH1
PAK2 GSK3B ARRB2 AMHR2 PDGFD FGFR2 ZAP70 PRKD1 ACTN1 NTRK3 MAP6D1 C5AR1 EPHA3 DYNC1H1 STK25 MELK PRKD2 ANGPT1 DDR2 MIF H2BC21 MAPK1 THBS4 TEK JAK3
FER MAP3K12 FCER1A PDGFA SCYL1 CD3E CCND1 BRAF PAK1 SBK2 PNCK PLK1 CREBBP ARL11 MAPK14 STK3 JAK1 EEF2K CSNK1E BMPR2 MAFF POT1 PRLR TOR1AIP1 TERF1
PDGFRA GRK6 PRKCB EPHA5 STK17B ALK DIPK1B BLK KDM6B CD80 ERN2 CHRNA7 PSKH1 TGFBR1 ZNF775 MAPK4 HSH2D IRAK4 MAPK3 SHC1 CDK6 VPS28 MNMIP1 CAMK1 PTPRE
PINK1 TNIK BRCA1 IL6ST FN1 DOK1 MET TGFB1 DAPK2 FGR PTK2B CSF2RB CASS4 TEX14 MERTK HCLS1 STAT5A PRKACB CAMK1G PTGES3 CLK1 TEC SMAD3 BMP2K TPST2
GSTP1 APP SRMS HCK CD8A MAP2K2 ING4 PIM1 FGFR4 FKBP4 CAV1 CAMK2G HSP90AA1 IL11 CSK ASAP1 PSTPIP1 ANKK1 NEK8 IL12A ROR1 GAB1 HDAC4 ITK PTK7
CCNA2 VRK3 GH1 BRSK2 PLK3 AKT3 SHB CLCF1 KDR JAK2 DOCK5 RIPK3 VTN PRKX FTHL17 IFNG PRKDC IRS2 FGFR3 BRD4 ULK3 RELN MUSK F2 EPHB6
TAF1 CDK3 PTK2 SBK1 PKN3 CSF1R RYK ADIPOQ MAP3K1 CSNK1G2 AGT EPHA8 SYK ERRFI1 ERBB4 RIPK2 MAPKAPK5 STK40 AURKB VCAM1 DOCK2 HIPK3 CDK13 IKBKB ASPH
BMX ITGB2 LIF VSIR CSNK2A1 FES CD300LF IL4R FLT3 MAP3K9 EGFR P4HA1 FKBP5 DBNL PPP2CA TRIM28 NRBP2 PKN1 HSP90AB1 IL2 BCAR1 MLKL SOCS3 CEBPA INSR
GSK3A PPID SIK3 PRKCE PICK1 PKMYT1 ABL1 SNX1 PHKG2 HDAC6 TP53 MAP3K7 SHE CTNNB1 FRK FLT4 EPHA4 PPP2R1A CDK9 PDGFB AXIN1 ROS1 P4HA2 TTC28 FGF7
ARAF IL6 LATS2 PIK3R1 IL20 YWHAB TIE1 MAP3K3 AR RASA1 TNK2 PLXNA1 PDPK1 CAPN2 ADNP CAMKK2 STX10 IL12RB2 GNAI2 GUCY2D NCF1 FYN MAFG LCK IRAK1
TAOK1 TAOK2 CDK18 PRKCZ FGFR1 MAPK6 GRB2 INPP5D GALNT1 EPHA6 TBK1 PDE4DIP CLK4 YWHAZ TP73 ESR1 SH2D5 CD4 BCKDK STAT1 ABI2 FGF10 LRRK1 HIPK2 BCR
PRKCH PSMD4 IL6R STK4 PLK4 ITGA5 DAPK1 VEGFA MAST3 CDK2 MAP3K4 PRKCA RAF1 IL3 PRKACG PLEKHO2 RIPK1 ULK2 SOCS1 HGS MKNK1 B2M YWHAQ NPR1 CD81
EIF2AK3 MAPK8 NUAK1 NEK9 ACVRL1 JMJD6 CCND3 PRKCQ IL22RA2 LMTK2 MAP3K5 NF2 TNK1 ILK NUAK2 CAPN1 MAP2K3 MASTL DCLK3 MAPKAPK3 SLA PTPN6 SNX6 ITGB3 MST1R
IL5 YES1 MINK1 NSF MOS TLR2 CDK4 CBL ZNF746 SOCS4 IRS1 HSPA5 CDC37 RAB3D MARK4 PHKG1 TXK ROR2 EPHB2 MTOR AKT2 ABL2
